THAP8 (THAP domain containing 8)
Homo sapiens, ChEA3 tissue library, cervix

Content: genes co-expressed with the factor in samples of this tissue

Co-expressed genes (300):
CCDC102A, SOX12, CTU1, CYB5R3, ZBTB22, RAB3IL1, JOSD2, FDXR, ETV2, TAB1, TMCC2, TESK1, FAM171A2, LDB1, ZBTB4, RAB11FIP3, ZNF777, INAFM1, PPP5C, PCGF2, ZNF837, HOMER3, MAPK3, KCTD2, CCDC107,
BORCS6, ZNF524, CDR2L, TMUB1, B4GALT2, RAB11B, ATAT1, ATN1, PRR7, TMEM240, TPM2, NR1H2, CNOT3, STBD1, BCL9, SPATC1L, RAB35, SAP130, CDC34, SDF4, UBTF, TLE5, AKT1S1, CAPNS1, ZNF579,
NICOL1, NUMBL, MAPRE3, USF2, PEX14, EMC6, INO80B, GJD3, ITPKA, SLC38A12, CBX8, PLPPR2, U2AF2, DYRK1B, LRP3, MLF2, GSK3A, ROGDI, TRIR, CTXN1, POMGNT2, SNAPC2, FKBP8, INO80E, IP6K1,
GPX4, MPG, HABP4, TMEM160, ZNF653, VPS37D, MRPL41, WBP2, SCAND1, BBLN, RANBP10, SNRNP70, XKR8, VAT1, HPCA, PTOV1, PRRX2, CARM1, ZNF768, MAPK7, PEMT, PHETA1, TEAD2, TSR3, CYTH3,
CCDC137, CMTM1, KEAP1, CPTP, YIPF2, MTSS2, BAX, UBTD1, DOK4, TCF3, THAP4, MIF, TWF2, POLDIP3, CAVIN3, ZNF48, ATP6V0C, GNL1, LHPP, CSNK1G2, TRADD, ALAD, EFNA2, SUFU, TCAP,
NAB2, RTL8C, SH3BP5L, CLPTM1, TEAD4, AC145212.2, FOXL2, PEX39, AC112497.1, MPND, NFKBIL1, PIAS4, ALKBH7, AGAP3, MAP2K7, RING1, RTN4R, NR2F6, RP11-80H5.5, MYO1C, INTS15, RANBP3, DAPK3, GPSM1, GDI1,
AGPAT1, ARHGDIA, ZNF428, ZNF628, FIZ1, ERF, RBPMS2, THRA, SAP25, SLC25A6, MADCAM1, ELFN1, FOXO6, DKKL1, CRACD, ZNF784, ORMDL3, AC006011.4, SCAF1, CCDC124, GET3, ZNF865, LMAN2, ZNF296, CCNO,
YIPF3, RAB5C, PIP5K1C, CDKN1B, GTPBP6, EMD, RP11-540D14.8, FZD2, BCORL1, REPIN1, MRPS12, B4GALT7, CCDC61, MRPL28, NRGN, SCYL1, PAFAH1B3, DBN1, CADM4, NME4, EVI5L, C19orf73, FBXL16, MRPL4, UNC119,
ZNF358, RTL8A, VPS37C, PDK2, IDH3G, MRPS34, SOX18, MPV17L2, RNF220, PRMT1, ZBTB12, HECTD3, UBE2M, CD81, PDF, MARCKSL1, MEN1, ZNF580, FOXO3B, TLX3, ZNRF2P1, RRAS, POLR2E, NMT1, DDX54,
HSPBP1, MRPL12, MAP1S, RBM42, AC129492.1, FAM174C, ADAMTSL5, NSMF, IMPDH1, TFPT, PGAP6, FAM89B, FAM234A, SH2B2, ATOH8, C17orf100, GRINA, WASF1, VCF1, MNX1, TMEM198, CANT1, IRF2BP1, CITED2, RTN2,
ADAT3, PHF23, ROM1, UBXN6, ATP5MF-PTCD1, MEX3A, MRPL38, BCL2L12, DNAL4, METTL26, PIERCE1, DRD4, DOHH, MRPL23, MON1A, MBOAT7, UBE2I, NHLRC4, MRPL54, FAM222B, COPE, PEBP1, PRX, BARX1, PTBP1,
GPER1, TSEN34, CCR10, CYP2F2P, FSCN1, SH3GL1P3, SDF2L1, SGCA, OTX1, ZYX, FGFRL1, TUFM, SLC25A22, FBXL14, LRRC26, VEGFB, ENDOG, RHBDF1, HNRNPUL2-BSCL2, NDUFB10, CD2BP2, GADD45GIP1, RP11-5A19.5, PIK3R2, ENTREP3
